# ARNTL

Organism: Homo sapiens
Source: miEAA, TransmiR Transcription factors precursor

microRNAs (805):
hsa-mir-2467, hsa-mir-151a, hsa-mir-4755, hsa-mir-125a, hsa-mir-718, hsa-mir-4477b, hsa-mir-326, hsa-mir-4665, hsa-mir-3153, hsa-mir-3666, hsa-mir-4522, hsa-mir-4529, hsa-mir-6832, hsa-mir-559, hsa-mir-33b, hsa-mir-3145, hsa-mir-657, hsa-mir-5690, hsa-mir-6776, hsa-mir-3197, hsa-mir-4667, hsa-mir-6787, hsa-mir-6870, hsa-mir-10396a, hsa-mir-6837,
hsa-mir-6752, hsa-mir-6802, hsa-mir-19a, hsa-mir-6888, hsa-mir-6868, hsa-mir-6777, hsa-mir-4741, hsa-mir-8063, hsa-mir-3614, hsa-mir-5692b, hsa-mir-6789, hsa-mir-4771-2, hsa-mir-4258, hsa-mir-4781, hsa-mir-3180-3, hsa-mir-320a, hsa-mir-9-1, hsa-mir-3663, hsa-mir-4530, hsa-mir-5586, hsa-mir-3163, hsa-mir-345, hsa-mir-6513, hsa-mir-579, hsa-mir-6773,
hsa-mir-9899, hsa-mir-4668, hsa-mir-3649, hsa-mir-582, hsa-mir-3941, hsa-mir-3139, hsa-mir-6726, hsa-mir-1255a, hsa-let-7i, hsa-mir-1293, hsa-mir-941-1, hsa-mir-5093, hsa-mir-652, hsa-mir-4648, hsa-mir-5009, hsa-mir-5704, hsa-mir-30d, hsa-mir-3155b, hsa-mir-5087, hsa-mir-6821, hsa-mir-212, hsa-mir-6081, hsa-mir-664a, hsa-mir-943, hsa-mir-4664,
hsa-mir-3917, hsa-mir-4756, hsa-mir-219a-1, hsa-mir-4754, hsa-mir-3199-2, hsa-mir-4635, hsa-mir-548aa-2, hsa-mir-4325, hsa-mir-644a, hsa-mir-4453, hsa-mir-6840, hsa-mir-4260, hsa-mir-7847, hsa-mir-3115, hsa-mir-4764, hsa-mir-107, hsa-mir-3165, hsa-mir-877, hsa-mir-6783, hsa-mir-6784, hsa-mir-6859-3, hsa-mir-3136, hsa-mir-3160-1, hsa-mir-140, hsa-mir-5188,
hsa-mir-188, hsa-mir-3184, hsa-mir-6844, hsa-mir-5194, hsa-mir-141, hsa-mir-548ah, hsa-mir-6833, hsa-mir-190b, hsa-mir-6801, hsa-mir-6850, hsa-mir-4651, hsa-mir-3143, hsa-mir-92a-1, hsa-mir-17, hsa-mir-648, hsa-mir-3122, hsa-mir-3926-1, hsa-mir-99b, hsa-mir-4739, hsa-mir-1302-10, hsa-mir-4428, hsa-mir-6882, hsa-let-7c, hsa-mir-1469, hsa-mir-4795,
hsa-mir-193a, hsa-mir-500b, hsa-mir-3164, hsa-mir-147b, hsa-mir-486-1, hsa-mir-10400, hsa-mir-4666a, hsa-mir-1205, hsa-mir-921, hsa-mir-6811, hsa-mir-941-2, hsa-mir-449b, hsa-mir-200c, hsa-mir-95, hsa-mir-636, hsa-mir-6728, hsa-mir-6807, hsa-mir-6730, hsa-mir-6809, hsa-mir-3916, hsa-mir-502, hsa-mir-4429, hsa-mir-7851, hsa-mir-4326, hsa-mir-609,
hsa-mir-6753, hsa-mir-32, hsa-mir-12121, hsa-mir-340, hsa-mir-12132, hsa-mir-27a, hsa-mir-1292, hsa-mir-1233-2, hsa-mir-8086, hsa-mir-5191, hsa-mir-1825, hsa-mir-576, hsa-mir-483, hsa-mir-6886, hsa-mir-6893, hsa-mir-4742, hsa-mir-567, hsa-mir-6843, hsa-mir-4804, hsa-mir-556, hsa-mir-6792, hsa-mir-1278, hsa-mir-1302-11, hsa-mir-8064, hsa-mir-6770-1,
hsa-mir-146b, hsa-mir-6746, hsa-mir-6855, hsa-mir-4723, hsa-mir-1913, hsa-mir-569, hsa-mir-1203, hsa-mir-30c-1, hsa-mir-941-4, hsa-mir-3196, hsa-mir-18a, hsa-mir-30e, hsa-mir-5708, hsa-mir-4474, hsa-mir-1184-3, hsa-mir-3622b, hsa-mir-3137, hsa-mir-941-3, hsa-mir-4281, hsa-mir-103a-1, hsa-mir-590, hsa-mir-6768, hsa-mir-22, hsa-mir-4669, hsa-mir-593,
hsa-mir-33a, hsa-mir-6859-1, hsa-mir-554, hsa-mir-4779, hsa-mir-6823, hsa-mir-4685, hsa-mir-196a-1, hsa-mir-1908, hsa-mir-6880, hsa-mir-200a, hsa-mir-23a, hsa-mir-1227, hsa-mir-3680-2, hsa-mir-499a, hsa-mir-3180-2, hsa-mir-4767, hsa-mir-3155a, hsa-mir-6806, hsa-mir-181b-2, hsa-mir-3978, hsa-mir-7850, hsa-mir-4470, hsa-mir-1273c, hsa-mir-4520-2, hsa-mir-4714,
hsa-mir-4706, hsa-mir-6079, hsa-mir-25, hsa-mir-658, hsa-mir-761, hsa-mir-628, hsa-mir-4514, hsa-mir-1276, hsa-mir-612, hsa-mir-620, hsa-mir-6842, hsa-mir-4774, hsa-mir-4793, hsa-mir-1199, hsa-mir-548o-2, hsa-mir-6856, hsa-mir-937, hsa-mir-3622a, hsa-mir-8082, hsa-mir-2116, hsa-mir-5587, hsa-mir-548z, hsa-mir-4485, hsa-mir-8485, hsa-mir-4516,
hsa-mir-5588, hsa-mir-3140, hsa-mir-101-2, hsa-mir-5700, hsa-mir-4657, hsa-mir-933, hsa-mir-1180, hsa-mir-10398, hsa-mir-3128, hsa-mir-12136, hsa-mir-24-2, hsa-mir-6835, hsa-mir-624, hsa-mir-6778, hsa-mir-548k, hsa-mir-5787, hsa-mir-550a-1, hsa-mir-16-2, hsa-mir-129-2, hsa-mir-7112, hsa-mir-7109, hsa-mir-619, hsa-mir-128-2, hsa-mir-6848, hsa-mir-330,
hsa-mir-4504, hsa-mir-4633, hsa-mir-6785, hsa-mir-3173, hsa-mir-181c, hsa-mir-24-1, hsa-mir-4434, hsa-mir-320b-1, hsa-mir-181d, hsa-mir-6824, hsa-mir-338, hsa-mir-4700, hsa-mir-4438, hsa-mir-4716, hsa-mir-4642, hsa-mir-3651, hsa-mir-3942, hsa-mir-6854, hsa-mir-6817, hsa-mir-3192, hsa-mir-489, hsa-mir-558, hsa-mir-6755, hsa-mir-3133, hsa-mir-532,
hsa-mir-181a-2, hsa-mir-4293, hsa-mir-643, hsa-mir-4733, hsa-mir-2355, hsa-mir-629, hsa-mir-4641, hsa-mir-6847, hsa-mir-1178, hsa-mir-7-1, hsa-mir-4751, hsa-mir-578, hsa-mir-5090, hsa-mir-3658, hsa-mir-6818, hsa-mir-4506, hsa-mir-12122, hsa-mir-193b, hsa-mir-1915, hsa-mir-1910, hsa-mir-106b, hsa-mir-5585, hsa-mir-1231, hsa-mir-4292, hsa-mir-7155,
hsa-mir-4999, hsa-mir-19b-1, hsa-mir-4729, hsa-mir-3688-2, hsa-mir-3667, hsa-mir-4690, hsa-mir-647, hsa-mir-548f-2, hsa-mir-6719, hsa-mir-6075, hsa-mir-4695, hsa-mir-93, hsa-mir-574, hsa-mir-4681, hsa-mir-548ap, hsa-mir-28, hsa-mir-3618, hsa-mir-613, hsa-mir-92b, hsa-mir-3529, hsa-mir-301a, hsa-mir-152, hsa-mir-378a, hsa-mir-26a-1, hsa-mir-3178,
hsa-mir-7107, hsa-mir-27b, hsa-mir-4782, hsa-mir-4653, hsa-mir-1179, hsa-mir-940, hsa-mir-1228, hsa-mir-9-3, hsa-mir-1207, hsa-mir-3619, hsa-mir-4724, hsa-mir-4422, hsa-mir-3193, hsa-mir-4686, hsa-mir-7843, hsa-mir-5088, hsa-mir-339, hsa-mir-1225, hsa-mir-4672, hsa-mir-4513, hsa-mir-5094, hsa-mir-6741, hsa-mir-607, hsa-mir-26a-2, hsa-mir-1843,
hsa-mir-661, hsa-mir-3150a, hsa-mir-4786, hsa-mir-548ac, hsa-mir-653, hsa-mir-3176, hsa-mir-4712, hsa-mir-1343, hsa-mir-184, hsa-mir-3940, hsa-mir-6510, hsa-mir-5684, hsa-mir-4680, hsa-mir-2277, hsa-mir-3175, hsa-mir-548u, hsa-mir-3677, hsa-mir-766, hsa-mir-6826, hsa-mir-3621, hsa-mir-1271, hsa-mir-4644, hsa-mir-365b, hsa-mir-568, hsa-mir-4709,
hsa-mir-3177, hsa-mir-1914, hsa-mir-4501, hsa-mir-7973-2, hsa-mir-1307, hsa-mir-1537, hsa-mir-548a-3, hsa-mir-6748, hsa-mir-548l, hsa-mir-4744, hsa-mir-3180-5, hsa-mir-6767, hsa-mir-6506, hsa-mir-6781, hsa-mir-4725, hsa-mir-1184-1, hsa-mir-1250, hsa-mir-1244-1, hsa-mir-34a, hsa-mir-4315-2, hsa-mir-5192, hsa-mir-5189, hsa-mir-6857, hsa-mir-936, hsa-mir-675,
hsa-mir-4480, hsa-mir-4701, hsa-mir-1236, hsa-mir-6814, hsa-mir-6772, hsa-mir-484, hsa-mir-4766, hsa-mir-635, hsa-mir-5695, hsa-mir-3138, hsa-mir-362, hsa-mir-1226, hsa-mir-3654, hsa-mir-4320, hsa-mir-6715b, hsa-mir-3922, hsa-mir-6883, hsa-mir-4646, hsa-mir-6786, hsa-mir-4469, hsa-mir-4677, hsa-mir-3944, hsa-mir-500a, hsa-mir-3926-2, hsa-mir-6862-2,
hsa-mir-3913-1, hsa-mir-591, hsa-mir-6737, hsa-mir-8072, hsa-mir-3064, hsa-mir-191, hsa-mir-6124, hsa-mir-548v, hsa-mir-6804, hsa-mir-449c, hsa-mir-6125, hsa-mir-4492, hsa-mir-10394, hsa-mir-7845, hsa-mir-548al, hsa-mir-7114, hsa-mir-4299, hsa-mir-4467, hsa-mir-941-5, hsa-mir-4517, hsa-mir-4525, hsa-mir-8055, hsa-mir-608, hsa-mir-15a, hsa-mir-12119,
hsa-mir-210, hsa-mir-30b, hsa-mir-548at, hsa-mir-550a-2, hsa-mir-3198-2, hsa-mir-1255b-2, hsa-mir-3661, hsa-mir-6846, hsa-mir-4512, hsa-mir-12135, hsa-mir-1287, hsa-mir-6810, hsa-mir-3127, hsa-mir-4796, hsa-mir-8075, hsa-mir-6732, hsa-mir-16-1, hsa-mir-3121, hsa-mir-6747, hsa-mir-3146, hsa-mir-99a, hsa-mir-6867, hsa-let-7g, hsa-mir-423, hsa-mir-4691,
hsa-mir-153-1, hsa-mir-6798, hsa-mir-660, hsa-mir-586, hsa-mir-5001, hsa-mir-6514, hsa-mir-5010, hsa-mir-378d-2, hsa-mir-5581, hsa-mir-7705, hsa-mir-6799, hsa-mir-616, hsa-mir-6511b-1, hsa-mir-3147, hsa-mir-3116-1, hsa-mir-4473, hsa-mir-3939, hsa-mir-6894, hsa-mir-1296, hsa-mir-6874, hsa-mir-6852, hsa-mir-3188, hsa-mir-9898, hsa-mir-630, hsa-mir-7111,
hsa-mir-3912, hsa-mir-6836, hsa-mir-425, hsa-mir-7161, hsa-mir-6758, hsa-mir-7106, hsa-mir-132, hsa-mir-6794, hsa-mir-6812, hsa-mir-762, hsa-mir-6803, hsa-mir-6820, hsa-mir-6871, hsa-mir-4655, hsa-mir-1322, hsa-mir-6766, hsa-mir-1234, hsa-mir-6508, hsa-mir-3973, hsa-mir-548s, hsa-mir-6845, hsa-mir-6872, hsa-mir-1302-3, hsa-mir-4727, hsa-mir-4728,
hsa-mir-3655, hsa-mir-7974, hsa-mir-1289-1, hsa-mir-7855, hsa-mir-640, hsa-mir-621, hsa-mir-5706, hsa-mir-4503, hsa-mir-744, hsa-mir-1243, hsa-mir-4442, hsa-mir-3671, hsa-mir-6831, hsa-mir-4663, hsa-mir-8066, hsa-mir-1184-2, hsa-mir-3613, hsa-mir-4508, hsa-mir-29b-2, hsa-mir-4519, hsa-mir-29c, hsa-mir-4674, hsa-mir-3180-1, hsa-mir-6825, hsa-mir-6830,
hsa-mir-922, hsa-mir-449a, hsa-mir-6779, hsa-mir-4765, hsa-mir-6816, hsa-mir-4660, hsa-mir-6887, hsa-mir-203b, hsa-mir-6780b, hsa-mir-9986, hsa-mir-6070, hsa-mir-4444-1, hsa-mir-5047, hsa-mir-2909, hsa-mir-6876, hsa-mir-4745, hsa-mir-4800, hsa-mir-3648-2, hsa-mir-6881, hsa-mir-3134, hsa-mir-1291, hsa-mir-6736, hsa-mir-5584, hsa-mir-6509, hsa-mir-1183,
hsa-mir-6735, hsa-mir-6815, hsa-mir-5582, hsa-mir-4270, hsa-mir-6822, hsa-mir-10397, hsa-mir-3972, hsa-mir-4505, hsa-mir-203a, hsa-mir-4647, hsa-mir-548b, hsa-mir-15b, hsa-mir-4500, hsa-mir-548ar, hsa-mir-1303, hsa-mir-1539, hsa-mir-4797, hsa-mir-26b, hsa-mir-4734, hsa-mir-6895, hsa-mir-570, hsa-mir-6796, hsa-mir-7150, hsa-mir-671, hsa-mir-4738,
hsa-mir-6721, hsa-mir-3162, hsa-mir-550a-3, hsa-mir-548e, hsa-mir-1266, hsa-mir-623, hsa-mir-5697, hsa-mir-564, hsa-mir-6504, hsa-mir-6715a, hsa-mir-1302-2, hsa-mir-6775, hsa-mir-3158-1, hsa-mir-1538, hsa-mir-4761, hsa-mir-3135a, hsa-mir-6762, hsa-mir-1204, hsa-mir-7854, hsa-mir-4450, hsa-mir-1224, hsa-mir-4479, hsa-mir-6869, hsa-mir-1306, hsa-mir-1206,
hsa-mir-3132, hsa-mir-711, hsa-mir-4436b-1, hsa-mir-583, hsa-mir-3936, hsa-mir-3125, hsa-mir-1304, hsa-mir-5687, hsa-mir-3180-4, hsa-mir-6866, hsa-mir-548q, hsa-mir-6853, hsa-mir-375, hsa-mir-571, hsa-mir-548ak, hsa-mir-125b-2, hsa-mir-3680-1, hsa-mir-1237, hsa-mir-4721, hsa-mir-6501, hsa-mir-21, hsa-mir-632, hsa-mir-562, hsa-mir-6757, hsa-mir-9902-1,
hsa-mir-148a, hsa-mir-548j, hsa-mir-6743, hsa-mir-5696, hsa-mir-5091, hsa-mir-4638, hsa-mir-1290, hsa-mir-2278, hsa-mir-3124, hsa-mir-7110, hsa-mir-4726, hsa-mir-4256, hsa-mir-5004, hsa-mir-5572, hsa-mir-4730, hsa-mir-6878, hsa-mir-938, hsa-mir-6862-1, hsa-mir-6839, hsa-mir-3194, hsa-mir-149, hsa-mir-3166, hsa-mir-6759, hsa-mir-4659a, hsa-mir-1284,
hsa-mir-342, hsa-mir-639, hsa-mir-1268a, hsa-mir-4458, hsa-mir-3684, hsa-let-7e, hsa-mir-4749, hsa-mir-4784, hsa-mir-6813, hsa-mir-6838, hsa-mir-4654, hsa-mir-544b, hsa-mir-6891, hsa-mir-8085, hsa-mir-4440, hsa-mir-3909, hsa-mir-4315-1, hsa-mir-6764, hsa-mir-6090, hsa-mir-4673, hsa-mir-6754, hsa-mir-625, hsa-mir-4640, hsa-mir-663a, hsa-mir-6829,
hsa-mir-4692, hsa-mir-601, hsa-mir-320b-2, hsa-mir-501, hsa-mir-611, hsa-mir-4498, hsa-mir-664b, hsa-mir-205, hsa-mir-589, hsa-mir-6740, hsa-mir-4448, hsa-mir-6750, hsa-mir-454, hsa-mir-7113, hsa-mir-4523, hsa-mir-3620, hsa-mir-6763, hsa-mir-6511a-1, hsa-mir-765, hsa-mir-4308, hsa-mir-6165, hsa-mir-4802, hsa-mir-6827, hsa-mir-935, hsa-mir-4688,
hsa-mir-4750, hsa-mir-20a, hsa-mir-6770-3, hsa-mir-101-1, hsa-mir-4449, hsa-mir-4441, hsa-mir-3908, hsa-mir-1248, hsa-mir-7976, hsa-mir-4639, hsa-mir-11401, hsa-mir-581, hsa-mir-555, hsa-mir-23b, hsa-mir-9902-2, hsa-mir-548d-1, hsa-mir-3692, hsa-mir-580, hsa-mir-124-3, hsa-mir-942, hsa-mir-200b, hsa-mir-6734, hsa-mir-6515, hsa-mir-6828, hsa-mir-6879,
hsa-mir-6860, hsa-mir-422a, hsa-mir-6516, hsa-mir-4312, hsa-mir-604, hsa-mir-6769a, hsa-mir-4515, hsa-mir-10392, hsa-mir-12127, hsa-mir-4259, hsa-mir-3605, hsa-mir-365a, hsa-mir-6749, hsa-mir-939, hsa-mir-548n, hsa-mir-10523, hsa-mir-4715, hsa-mir-3652, hsa-mir-6849, hsa-mir-6751, hsa-mir-6780a, hsa-mir-130a, hsa-mir-4285, hsa-mir-4263, hsa-mir-6745,
hsa-mir-3662, hsa-mir-4511, hsa-mir-1268b, hsa-mir-6797, hsa-mir-6861
